axial mesoderm development
Homo sapiens, Gene Ontology annotations

The process whose specific outcome is the progression of the axial mesoderm over time, from its formation to the mature structure. The axial mesoderm includes the prechordal mesoderm and the chordamesoderm. It gives rise to the prechordal plate and to the notochord.

Identifier: GO:0048318
Parent terms: is a mesoderm development
Aspect: biological process
Evidence codes: IEA electronic annotation

Genes annotated directly (1):
- ZIC3 (Zic family zinc finger 3): involved in, IEA
